Organism: Homo sapiens
Source: miEAA, GO Annotations indirect mature

microRNAs (47):
- hsa-miR-103a-3p
- hsa-miR-107
- hsa-miR-1224-3p
- hsa-miR-1260a
- hsa-miR-1260b
- hsa-miR-1290
- hsa-miR-15a-5p
- hsa-miR-15b-5p
- hsa-miR-16-5p
- hsa-miR-181a-2-3p
- hsa-miR-195-5p
- hsa-miR-2278
- hsa-miR-2909
- hsa-miR-3167
- hsa-miR-3189-5p
- hsa-miR-32-3p
- hsa-miR-324-3p
- hsa-miR-424-5p
- hsa-miR-4278
- hsa-miR-4310
- hsa-miR-4476
- hsa-miR-4519
- hsa-miR-455-3p
- hsa-miR-4668-3p
- hsa-miR-4714-3p
- hsa-miR-4758-3p
- hsa-miR-4768-3p
- hsa-miR-4775
- hsa-miR-497-5p
- hsa-miR-532-3p
- hsa-miR-5699-5p
- hsa-miR-6077
- hsa-miR-615-3p
- hsa-miR-6499-3p
- hsa-miR-6509-3p
- hsa-miR-665
- hsa-miR-6733-3p
- hsa-miR-6783-5p
- hsa-miR-6789-5p
- hsa-miR-6824-5p
- hsa-miR-6838-5p
- hsa-miR-6876-5p
- hsa-miR-7-5p
- hsa-miR-7157-5p
- hsa-miR-766-5p
- hsa-miR-8065
- hsa-miR-876-5p

microRNA set: actomyosin contractile ring contraction (GO:0000916)
